Organism: Homo sapiens
Source: Human Reference Atlas ASCT+B tables
Organ: allen brain
References: Siletti, Kimberly et al. 2022. "Transcriptomic diversity of cell types across the adult human brain." bioRxiv. https://doi.org/10.1101/2022.10.12.511898; https://doi.org/10.1101/2022.10.12.511898

Gene markers (3):
- MEIS1 (Meis homeobox 1)
- LINC01798 (long independently transcribed non-coding RNA 1798)
- SLC6A5 (solute carrier family 6 member 5)

Cell type: Splat_339, allen brain
Located in: pons
